Pathway: TGFBR3 regulates activin signaling
Species: Rattus norvegicus
Database: Reactome, Enrichment Map gene sets
Identifier: 10187177
Note: members projected from human orthologs

Genes (4):
Acvr2a, Inha, Inhba, Tgfbr3
